S-adenosylmethionine metabolic process
Aspergillus nidulans FGSC A4, Gene Ontology annotations

The chemical reactions and pathways involving S-adenosylmethionine, S-(5'-adenosyl)-L-methionine, an important intermediate in one-carbon metabolism.

Identifier: GO:0046500
Synonyms: S-adenosyl methionine metabolic process; S-adenosyl methionine metabolism; S-adenosylmethionine metabolism; SAM metabolic process
Parent terms: is a sulfur compound metabolic process
Child terms with annotated genes: S-adenosylmethionine biosynthetic process (2); L-methionine cycle (6)
Aspect: biological process
Evidence codes: IEA electronic annotation

Genes annotated directly: involved in, IEA (4):
- abd1 (mRNA (guanine-N7)-methyltransferase)
- ANIA_01743 (2-hexaprenyl-6-methoxy-1,4-benzoquinone methyltransferase)
- ANIA_06162 (protein-S-isoprenylcysteine carboxyl O-methyltransferase)
- trm8 (tRNA (guanine46-N7)-methyltransferase)

Further genes annotated to more specific terms (8):
ANIA_02410, mri1, ANIA_01263, adi1, AN10230, mde1, ANIA_01222, ANIA_08032
